Organism: Homo sapiens
Source: Enrichr library Tissue Protein Expression from ProteomicsDB
Set type: proteins with high abundance in a cell line or tissue by mass spectrometry
Resource: https://www.proteomicsdb.org/

Genes (301):
ABCC6, ABCD2, ADAM28, ADAMTS10, ADAMTS9, ADM, AGAP1, AGBL3, AJM1, AK8, AKAP5, AKNAD1, ANKRD24, ANKRD60, ANO9, APLF, ARHGAP33, ARL14, ARL4C, ARSF, ATP13A2, ATP2C2, B3GAT2, BARX1, BDP1,
BMP3, BOK, BTBD1, C16orf54, C2CD4C, C8orf74, C9orf50, CABS1, CAGE1, CAPN9, CAPSL, CARD17P, CASR, CCDC30, CCNYL2, CCR7, CD96, CDC25A, CDH24, CDK19, CELSR3, CFAP20DC, CFAP300, CHST8, CILK1,
CLIP4, CMKLR2, CNKSR1, CNTNAP5, COL2A1, COL6A5, CR2, CRYBG3, CYP11A1, CYP26A1, CYTH3, DAGLA, DCC, DLGAP1, DNAH12, DNAJB8, DNAJC18, DRC7, DZIP1, E2F7, EBPL, EDARADD, EHF, ELAC1, ELAVL4,
ENDOV, ENTREP3, ERMAP, EVC2, EXPH5, FAM110C, FAM161B, FAM182A, FAM219B, FBXL5, FBXO39, FCAMR, FCGR1A, FER1L6, FHDC1, FIGNL2, FRMPD2, FZR1, G0S2, GABRA4, GAFA1, GALNT8, GALNTL5, GARNL3, GFAP,
GIN1, GIPC3, GJB2, GJB3, GLIS3, GNG13, GOLT1A, GPSM2, GRID2IP, GRIK3, GRIN2A, GRIN2B, HAVCR1, HBE1, HBP1, HBZ, HGSNAT, HMX1, HPS1, HSP90B2P, HTR7, HYCC2, IFI27, IFNK, IKBKE-AS1,
IL12RB1, IL1A, IL1B, INTU, IQSEC3, JRKL, KCNH3, KDM4E, KIF25-AS1, KLHL24, KRTDAP, LARGE2, LCT, LEPR, LGALS13, LGI2, LMO3, LRIT2, LRP1B, LTO1, LY6D, MAG, MAGEA3, MAGEA4, MAGI2,
MAMSTR, MCTP1, METTL25B, MISO1, MOB3B, MORC4, MRPL52, NANOS1, NDNF, NEK5, NEURL1B, NINL, NLRP7, NLRP8, NOXO1, NPHS2, NTRK1, NUAK2, OR1B1, OR5AC1, OSM, OTUD7A, PABPC5, PARP11, PCDH18,
PCDHA11, PDE11A, PIK3R6, PILRB, PIM2, PIM3, PKD2L1, PLCZ1, PLD5, PLK3, PLPPR3, PLPPR4, PMS2CL, POLN, PP2D1, PPARGC1B, PPFIA4, PPP1R36, PRDM8, PREX2, PRRT2, PTPN4, PTPN5, PWWP2B, R3HCC1L,
RAB19, RAB36, RASD1, RASSF8, RBFA, RBFOX3, RBM41, REX1BD, RFX4, RFX6, RIMS1, RLBP1, RNF157, RPS6KL1, RTL6, RWDD3, SCG3, SCN1A, SECISBP2L, SGK3, SGO1, SH2D5, SH3RF3, SHISA8, SHROOM2,
SLA, SLC25A2, SLC35D3, SLC4A10, SLC6A16, SLITRK3, SLX4, SNX20, SOST, SOX15, SOX5, SPATA1, SPATA2, SPMIP2, SPRED1, SPRY3, STAG3, SUSD5, SYNPO2L, SYT14, SYT4, TBP, TBR1, TCEAL9, TERB2,
THAP9, TIAM2, TINF2, TLCD3B, TLL1, TM4SF20, TMEM116, TMEM184B, TMEM89, TNFRSF10D, TNNI1, TOGARAM2, TP63, TRAIP, TRIB1, TRIM37, TRIM44, TRIM55, TRIM61, TRIM71, TROAP, TSKS, TTC22, TTC34, TTLL8,
UBTFL1, UROC1, VMAC, VN1R5, VSIG10L, WBP1, WDR72, WNK3, XKR3, YPEL3, YY2, ZBBX, ZDHHC12, ZFP28, ZFP3, ZMAT4, ZNF10, ZNF234, ZNF296, ZNF430, ZNF469, ZNF529, ZNF565, ZNF665, ZNF670,
ZNF827

Gene set: CAL-27 cell
